Organism: Homo sapiens
Source: Enrichr library PFOCR Pathways 2023
Set type: genes read from a pathway figure of a published paper
Resource: https://pfocr.wikipathways.org/

Genes (11):
AKR1C3, AKR1C18, CYB5A, SRD5A1, CYP17A1, HSD3B2, AKR1C2, HSD17B3, HSD3B1, HSD17B6, AKR1C21

Gene list: PMC4506691 F2
Study: PMC4506691
